# LUNG NODE3969

Organism: Homo sapiens
Source: SignatureDB (Staudt laboratory)

Genes (15):
CASKIN2, CLDN18, EDN1, ELN, ADGRF5, MUC1, RAMP2, SCGB1A1, SFTPA2, SFTPB, SFTPC, SFTPD, SLC34A2, TBX2, TMEM100
